# abnormal miscarriage rate

Organism: Mus musculus (genes given as human orthologs)
Source: Harmonizome dataset MPO Gene-Phenotype Associations
Set type: phenotype
Association: gene-phenotype associations from phenotyping studies of knockout mice
Measurement: association by various assays depending on phenotype

change in frequency of a natural or accidental termination of a pregnancy at a stage where the embryo or the fetus is incapable of surviving independently of the mother (Mammalian Phenotype Ontology, MP_0004244)

Genes (8):
- ANTXR2 (ANTXR cell adhesion molecule 2)
- FGG (fibrinogen gamma chain)
- FOXA2 (forkhead box A2)
- ITGB3 (integrin subunit beta 3)
- MECOM (MDS1 and EVI1 complex locus)
- SLC13A1 (solute carrier family 13 member 1)
- STAT5B (signal transducer and activator of transcription 5B)
- TYR (tyrosinase)

Link: http://www.informatics.jax.org/searches/Phat.cgi?id=MP:0004244
